GO term: protein maturation
Species: Danio rerio
Database: Gene Ontology annotations
Description: Any process leading to the attainment of the full functional capacity of a protein.
Identifier: GO:0051604
Parent terms: is a protein metabolic process; part of gene expression
Child terms with annotated genes: protein folding (64); N-terminal protein amino acid acetylation (4); peptidyl-hypusine biosynthetic process (2); protein lipoylation (2); attachment of GPI anchor to protein (2); protein processing (48); protein activation cascade (4); CAAX-box protein maturation (2); GPI anchor remodelling (3); GPI anchored protein biosynthesis (17)
Aspect: biological process
Evidence codes: IBA biological aspect of ancestor; IEA electronic annotation; ISS sequence or structural similarity

Genes annotated directly (7):
- ciao1 (cytosolic iron-sulfur assembly component 1): involved in, ISS
- lmf2b (lipase maturation factor 2b): involved in, IEA; IBA
- mms19 (MMS19 homolog, cytosolic iron-sulfur assembly component): involved in, IEA; ISS; IBA
- spcs2 (signal peptidase complex subunit 2): involved in, IEA; IBA
- tspan33a (tetraspanin 33a): involved in, IBA; IEA
- tspan33b (tetraspanin 33b): involved in, IBA; IEA
- zdhhc20a (zDHHC palmitoyltransferase 20a): involved in, ISS

Genes annotated directly: involved in, IBA (18):
isca2 zgc:110319 isca1 gzm3.2 si:dkey-21e2.13 hm13 chchd4a swift gzm3.3 si:dkey-21e2.10 si:dkey-78l4.2 gzma si:dkey-78l4.6 si:dkey-21e2.7 si:dkey-78l4.10 si:dkey-78l4.1 zng1a gzm3.4

Genes annotated directly: involved in, IEA (8):
si:dkey-78l4.8 immp2l casp22 immp1l lmf1 casp3b casp20 casp10

Further genes annotated to more specific terms (141):
telo2, grpel2, pigt, pigo, hspb9l, pgap3, mesd, ric3a, hspa8b, tysnd1, hpn, clpxa, ero1b, hspa1b, st14a, tmprss13a, fkbp4, cdc123, mmel1, ihhb, ppifb, pdia3, dnaja, hsp90ab1, ric8a,
enpep, pign, lipt2, calr, pcsk1nl, mppe1, aph1b, ddi2, unc45b, lonp2, sprtn, myrf, adamts3, selenof, pigg, si:ch211-195b15.7, hsp70.2, si:ch211-274f20.2, si:dkey-1k23.3, pigl, oma1, yme1l1b, naa20, yme1l1a, pigm,
dhps, pcsk7, psmd9, dnajc5ab, dnajc2, clpxb, piga, pfdn4, st14, lyrm7, pet100, adamts14, naa80, ptges3l, tsc1b, atg4da, pigp, mkks, f13a1a.2, slc30a5, cryabb, tmprss9, ero1a, afg3l1, cpdb,
fga, pdia2, cwc27, myrfl, metap1, si:ch73-278m9.1, hspa4l, pfdn1, tsc1a, zgc:122979, qsox2, tmprss4a, parla, dnajb1b, gpaa1, zgc:100868, dnajc25, actmap, dnajb5, psen2, naa50, ppiaa, tbcd, lias, fkbp10a,
bbs10, bmp1b, pdcl3, cdc37l1, tmprss13b, txndc5, qsox1, rce1a, ace, ric8b, ppic, psen1, calr3b, pisd, shha, pgap2, pigw, shhb, tmprss3a, bace2, cct8, naa60, dohh, tll1, f7l,
pigx, f13a1a.1, hspa8, atp23, pigv, pigb, plat, hspa14, rce1b, atg4b, phex, ccdc47, p4hb, ranbp2, spg7, nktr
